microRNA set: GO0043374 cd8 positive alpha beta t cell differentiation
Species: Homo sapiens
Database: miEAA, miRWalk GO mature

microRNAs (7):
- hsa-miR-191-5p
- hsa-miR-296-3p
- hsa-miR-335-5p
- hsa-miR-383-5p
- hsa-miR-448
- hsa-miR-548b-3p
- hsa-miR-93-5p
